Organism: Homo sapiens
Source: Harmonizome dataset Pathway Commons Protein-Protein Interactions
Set type: interacting protein
Association: protein-protein associations from low-throughput or high-throughput protein-protein interaction data
Measurement: association by data aggregation

Genes (56):
ADAMTS14 ADAMTS2 ADAMTS3 ANXA5 BGN BMP1 BMP2 C1QA CD36 CHAD COCH COL4A1 COL4A2 COL6A1 COL9A1 COL9A2 COL9A3 COLGALT1 COLGALT2 COMP CRTAP DDR1 FGF7 FN1 FYN
HTRA1 HYAL1 ITGA2B ITGAV LOXL4 MAG MATN1 MMP1 MMP13 P3H1 P3H2 P3H3 PCOLCE PCOLCE2 PDGFA PDGFB PDIA2 PKD1 PLOD1 PLOD2 PLOD3 PPIB PRELP RELA SPARC
TGFB1 TGFBI THBS1 TLL1 TLL2 TNFRSF10A

Set: COL2A1
collagen, type II, alpha 1. This gene encodes the alpha-1 chain of type II collagen, a fibrillar collagen found in cartilage and the vitreous humor of the eye. Mutations in this gene are associated with achondrogenesis, chondrodysplasia, early onset familial osteoarthritis, SED congenita, Langer-Saldino achondrogenesis, Kniest dysplasia, Stickler syndrome type I, and spondyloepimetaphyseal dysplasia Strudwick type. In addition, defects in processing chondrocalcin, a calcium binding protein that is the C-propeptide of this collagen molecule, are also associated with chondrodysplasia. There are two transcripts identified for this gene. [provided by RefSeq, Jul 2008] (NCBI Entrez Gene Database, 1280)
Link: http://www.ncbi.nlm.nih.gov/gene/1280
